Organism: Mus musculus
Source: TFLink, small-scale evidence

Targets (1):
- Sod3 (superoxide dismutase 3, extracellular): inferred by curator [TRRUST]; PMID 12374566, 29087512

Transcription factor: Gabpb1 (GA repeat binding protein, beta 1)
